normal meiotic chromosome segregation
Schizosaccharomyces pombe, PomBase single-locus phenotype annotations

A cellular process phenotype in which meiotic chromosome segregation is normal (i.e. indistinguishable from wild type). Meiotic chromosome segregation is the entire process in which genetic material, in the form of chromosomes, is organized into specific structures and then physically separated and apportioned to two or more sets during M phase of the meiotic cell cycle.

Identifier: FYPO:0003176
Parent terms: is a normal meiotic cell cycle process

Genes whose perturbation gives this phenotype (6):
- hht1 (histone H3 h3.1): hht1delta (deletion, microscopy) PMID:32152323
- mfr1 (ubiquitin ligase Mfr1): mfr1delta (deletion, Other) PMID:11493649
- par2 (serine/threonine protein phosphatase PP2A regulatory subunit B-56 Par2): par2delta (deletion, microscopy) PMID:16541024
- prl46 (Schizosaccharomyces specific protein): prl46delta (deletion, microscopy) PMID:32594847
- spo20 (phosphatidylinositol/phosphatidylcholine transfer protein Spo20): spo20-H6 (amino_acid_mutation, Not assayed or wild type, microscopy) PMID:15569158
- swi6 (heterochromatin (HP1) family chromodomain protein Swi6): swi6-sm1 (unknown, Not assayed or wild type, cell growth assay) PMID:18716626
